Organism: Gallus gallus
Source: Gene Ontology annotations
Aspect: biological process
Evidence codes: IEA electronic annotation

Genes annotated directly: involved in, IEA (7):
- CDC42 (cell division cycle 42)
- EEA1 (early endosome antigen 1)
- FASN (fatty acid synthase)
- HSPA8 (heat shock protein family A (Hsp70) member 8)
- PIK3C2G (phosphatidylinositol-4-phosphate 3-kinase catalytic subunit type 2 gamma)
- RAB7L1 (RAB7, member RAS oncogene family-like 1)
- ROCK2 (Rho associated coiled-coil containing protein kinase 2)

Further genes annotated to more specific terms (35):
SMARCB1, YTHDC2, PARK2, ZC3H12A, REST, EEF1A1, TFAP4, IGF2R, CCDC160, HDAC1, INPP5K, CTDP1, FMR1, ZNF639, STOM, SMARCA4, CDK9, NUCKS1, TF, PTX3, SNW1, SMC6, CAV2, CSF1R, ZDHHC9,
A0A8V0ZS95, ZFYVE1, ZBED1, PAIP1, CCNT1, EP300, TBC1D20, JUN, CCNK, TARDBP

GO term: host-mediated perturbation of viral process
A process in which a host organism alters or subverts a biological process being mediated by a virus with which it is infected.
Identifier: GO:0044788
Synonyms: modulation by host of viral process
Parent terms: is a host-mediated perturbation of symbiont process
Child terms with annotated genes: host-mediated perturbation of viral transcription (16); host-mediated suppression of viral proces (10); host-mediated activation of viral process (23); host-mediated perturbation of viral genome replication (8); host-mediated suppression of viral genome replication (6); host-mediated perturbation of viral RNA genome replication (1); modulation by host of viral glycoprotein metabolic process (1)
